Set: PMC7300082-41598 2020 66556 MOESM11 ESM.xlsx-Supplementary Table 10-IRF1 IRF1
Species: Homo sapiens
Database: Enrichr library Rummagene transcription factors
Study: PMC7300082
Set type: gene sets mined from supplementary tables of open-access papers
Resource: https://rummagene.com/

Genes (59):
ABAT ANXA10 BAG1 CCND2 CD48 CDK1 CHMP1A DLC1 DRC1 DSCC1 DUT EBP EFNA2 IMMT KCND1 MAOB MVD NIN NMT1 PECAM1 PLCL1 PPM1G PPP1R15A PRDM4 RAP1GAP
REEP6 SAR1B SECTM1 SYNGR2 TALDO1 TGFBR2 TRIM40 USP17L1 USP17L10 USP17L11 USP17L12 USP17L13 USP17L15 USP17L17 USP17L18 USP17L19 USP17L2 USP17L20 USP17L21 USP17L22 USP17L24 USP17L25 USP17L26 USP17L27 USP17L28
USP17L29 USP17L3 USP17L30 USP17L4 USP17L5 USP17L6P USP17L7 USP17L8 VEGFC
